# dynein complex binding (GO:0070840)

Organism: Homo sapiens
Source: miEAA, GO Annotations indirect mature

microRNAs (373):
hsa-let-7a-2-3p, hsa-let-7c-3p, hsa-let-7g-3p, hsa-miR-1-3p, hsa-miR-100-5p, hsa-miR-101-3p, hsa-miR-103b, hsa-miR-105-5p, hsa-miR-106a-5p, hsa-miR-106b-5p, hsa-miR-10a-3p, hsa-miR-10a-5p, hsa-miR-10b-5p, hsa-miR-1180-3p, hsa-miR-1183, hsa-miR-1205, hsa-miR-1208, hsa-miR-122-5p, hsa-miR-1226-3p, hsa-miR-1233-5p, hsa-miR-124-3p, hsa-miR-1250-3p, hsa-miR-1252-5p, hsa-miR-125b-5p, hsa-miR-1267,
hsa-miR-1285-3p, hsa-miR-1289, hsa-miR-129-5p, hsa-miR-1301-3p, hsa-miR-130a-3p, hsa-miR-130b-3p, hsa-miR-1324, hsa-miR-135a-5p, hsa-miR-135b-5p, hsa-miR-136-5p, hsa-miR-141-3p, hsa-miR-142-3p, hsa-miR-143-3p, hsa-miR-143-5p, hsa-miR-144-3p, hsa-miR-1468-3p, hsa-miR-148a-3p, hsa-miR-148a-5p, hsa-miR-148b-3p, hsa-miR-153-3p, hsa-miR-1537-5p, hsa-miR-155-5p, hsa-miR-15a-5p, hsa-miR-15b-3p, hsa-miR-15b-5p,
hsa-miR-16-5p, hsa-miR-17-3p, hsa-miR-17-5p, hsa-miR-181a-5p, hsa-miR-1827, hsa-miR-186-5p, hsa-miR-18a-5p, hsa-miR-1909-5p, hsa-miR-191-5p, hsa-miR-1911-3p, hsa-miR-192-3p, hsa-miR-192-5p, hsa-miR-193b-3p, hsa-miR-194-5p, hsa-miR-195-5p, hsa-miR-196a-5p, hsa-miR-1972, hsa-miR-19a-3p, hsa-miR-19b-3p, hsa-miR-200a-3p, hsa-miR-205-3p, hsa-miR-205-5p, hsa-miR-20a-5p, hsa-miR-20b-5p, hsa-miR-21-5p,
hsa-miR-210-3p, hsa-miR-211-3p, hsa-miR-2114-5p, hsa-miR-215-3p, hsa-miR-215-5p, hsa-miR-216a-5p, hsa-miR-218-5p, hsa-miR-22-3p, hsa-miR-221-3p, hsa-miR-224-3p, hsa-miR-224-5p, hsa-miR-2681-3p, hsa-miR-27a-3p, hsa-miR-27b-5p, hsa-miR-298, hsa-miR-29a-5p, hsa-miR-301a-3p, hsa-miR-301b-3p, hsa-miR-302a-3p, hsa-miR-302a-5p, hsa-miR-302b-3p, hsa-miR-302c-3p, hsa-miR-302d-3p, hsa-miR-302e, hsa-miR-3065-3p,
hsa-miR-30a-3p, hsa-miR-30d-3p, hsa-miR-30e-3p, hsa-miR-3117-5p, hsa-miR-3133, hsa-miR-3135b, hsa-miR-3140-5p, hsa-miR-3156-3p, hsa-miR-3160-3p, hsa-miR-3162-3p, hsa-miR-3163, hsa-miR-3187-5p, hsa-miR-3194-3p, hsa-miR-3197, hsa-miR-3198, hsa-miR-32-3p, hsa-miR-32-5p, hsa-miR-323a-3p, hsa-miR-335-5p, hsa-miR-339-5p, hsa-miR-33a-3p, hsa-miR-340-5p, hsa-miR-34b-3p, hsa-miR-34c-5p, hsa-miR-3613-5p,
hsa-miR-3622a-3p, hsa-miR-3622b-3p, hsa-miR-3652, hsa-miR-3657, hsa-miR-3660, hsa-miR-3663-3p, hsa-miR-3664-3p, hsa-miR-3666, hsa-miR-367-5p, hsa-miR-3671, hsa-miR-369-3p, hsa-miR-370-5p, hsa-miR-371a-5p, hsa-miR-371b-5p, hsa-miR-372-3p, hsa-miR-372-5p, hsa-miR-373-3p, hsa-miR-373-5p, hsa-miR-374a-5p, hsa-miR-374b-5p, hsa-miR-375-3p, hsa-miR-378a-5p, hsa-miR-378g, hsa-miR-382-5p, hsa-miR-383-3p,
hsa-miR-3929, hsa-miR-3973, hsa-miR-409-3p, hsa-miR-411-5p, hsa-miR-425-3p, hsa-miR-4263, hsa-miR-4269, hsa-miR-4275, hsa-miR-4290, hsa-miR-4294, hsa-miR-4295, hsa-miR-4300, hsa-miR-4301, hsa-miR-4307, hsa-miR-4309, hsa-miR-431-5p, hsa-miR-4314, hsa-miR-4324, hsa-miR-4328, hsa-miR-4329, hsa-miR-4423-5p, hsa-miR-4427, hsa-miR-4430, hsa-miR-4433a-3p, hsa-miR-4433b-3p,
hsa-miR-4434, hsa-miR-4466, hsa-miR-4474-5p, hsa-miR-4475, hsa-miR-4478, hsa-miR-4486, hsa-miR-4491, hsa-miR-450a-5p, hsa-miR-4516, hsa-miR-4526, hsa-miR-4534, hsa-miR-454-3p, hsa-miR-4645-5p, hsa-miR-4649-3p, hsa-miR-4657, hsa-miR-4668-3p, hsa-miR-4669, hsa-miR-4673, hsa-miR-4680-3p, hsa-miR-4695-5p, hsa-miR-4698, hsa-miR-4700-3p, hsa-miR-4704-3p, hsa-miR-4708-5p, hsa-miR-4713-5p,
hsa-miR-4718, hsa-miR-4722-5p, hsa-miR-4724-5p, hsa-miR-4731-5p, hsa-miR-4735-5p, hsa-miR-4742-3p, hsa-miR-4760-3p, hsa-miR-4762-5p, hsa-miR-4767, hsa-miR-4768-3p, hsa-miR-4770, hsa-miR-4781-3p, hsa-miR-4786-5p, hsa-miR-483-3p, hsa-miR-485-5p, hsa-miR-493-5p, hsa-miR-4999-5p, hsa-miR-500b-3p, hsa-miR-504-3p, hsa-miR-505-3p, hsa-miR-5089-5p, hsa-miR-510-3p, hsa-miR-510-5p, hsa-miR-511-3p, hsa-miR-512-3p,
hsa-miR-512-5p, hsa-miR-5187-3p, hsa-miR-5189-5p, hsa-miR-518a-5p, hsa-miR-519a-3p, hsa-miR-519b-3p, hsa-miR-519c-3p, hsa-miR-519d-3p, hsa-miR-520a-3p, hsa-miR-520b-3p, hsa-miR-520c-3p, hsa-miR-520d-3p, hsa-miR-520d-5p, hsa-miR-520e-3p, hsa-miR-522-3p, hsa-miR-524-5p, hsa-miR-526b-3p, hsa-miR-526b-5p, hsa-miR-527, hsa-miR-532-3p, hsa-miR-548a-3p, hsa-miR-548ag, hsa-miR-548ai, hsa-miR-548ar-3p, hsa-miR-548az-3p,
hsa-miR-548az-5p, hsa-miR-548ba, hsa-miR-548c-3p, hsa-miR-548e-3p, hsa-miR-548f-3p, hsa-miR-548l, hsa-miR-548m, hsa-miR-548t-5p, hsa-miR-548v, hsa-miR-5571-5p, hsa-miR-5582-3p, hsa-miR-5589-5p, hsa-miR-5591-5p, hsa-miR-564, hsa-miR-5687, hsa-miR-569, hsa-miR-5690, hsa-miR-5691, hsa-miR-5692a, hsa-miR-5692b, hsa-miR-5692c, hsa-miR-5693, hsa-miR-5696, hsa-miR-5698, hsa-miR-570-5p,
hsa-miR-5700, hsa-miR-5702, hsa-miR-5703, hsa-miR-574-5p, hsa-miR-576-5p, hsa-miR-579-3p, hsa-miR-590-3p, hsa-miR-607, hsa-miR-6088, hsa-miR-6090, hsa-miR-612, hsa-miR-6125, hsa-miR-615-3p, hsa-miR-616-3p, hsa-miR-616-5p, hsa-miR-619-5p, hsa-miR-628-5p, hsa-miR-629-3p, hsa-miR-630, hsa-miR-6499-3p, hsa-miR-6500-3p, hsa-miR-6501-5p, hsa-miR-6502-3p, hsa-miR-6506-5p, hsa-miR-6511b-5p,
hsa-miR-6514-5p, hsa-miR-663a, hsa-miR-664a-3p, hsa-miR-664b-3p, hsa-miR-665, hsa-miR-668-3p, hsa-miR-6715b-5p, hsa-miR-6716-5p, hsa-miR-6721-5p, hsa-miR-6726-5p, hsa-miR-6730-3p, hsa-miR-6732-3p, hsa-miR-675-5p, hsa-miR-6753-5p, hsa-miR-6760-3p, hsa-miR-6760-5p, hsa-miR-6765-3p, hsa-miR-6765-5p, hsa-miR-6770-5p, hsa-miR-6771-3p, hsa-miR-6773-3p, hsa-miR-6778-5p, hsa-miR-6786-5p, hsa-miR-6801-3p, hsa-miR-6804-3p,
hsa-miR-6805-3p, hsa-miR-6808-5p, hsa-miR-6810-3p, hsa-miR-6811-5p, hsa-miR-6816-3p, hsa-miR-6827-5p, hsa-miR-6849-3p, hsa-miR-6854-5p, hsa-miR-6860, hsa-miR-6867-3p, hsa-miR-6867-5p, hsa-miR-6878-5p, hsa-miR-6879-3p, hsa-miR-6884-5p, hsa-miR-6892-5p, hsa-miR-6893-5p, hsa-miR-7-5p, hsa-miR-7112-3p, hsa-miR-7112-5p, hsa-miR-7113-5p, hsa-miR-7160-5p, hsa-miR-744-3p, hsa-miR-744-5p, hsa-miR-766-3p, hsa-miR-769-5p,
hsa-miR-7705, hsa-miR-7844-5p, hsa-miR-7847-3p, hsa-miR-7853-5p, hsa-miR-8055, hsa-miR-8063, hsa-miR-8081, hsa-miR-8082, hsa-miR-877-5p, hsa-miR-885-5p, hsa-miR-891a-3p, hsa-miR-920, hsa-miR-924, hsa-miR-92a-3p, hsa-miR-92b-3p, hsa-miR-93-3p, hsa-miR-93-5p, hsa-miR-935, hsa-miR-937-5p, hsa-miR-939-3p, hsa-miR-939-5p, hsa-miR-940, hsa-miR-944
